cone-rod dystrophy 2
Caenorhabditis elegans, Alliance of Genome Resources disease annotations

A cone-rod dystrophy that has material basis in heterozygous mutation in the CRX gene on chromosome 19q13.

Identifier: DOID:0111005
Synonyms: CORD2; CRD2; RCRD2; retinal cone-rod dystrophy 2
Parent terms: is a cone-rod dystrophy; is a retinitis pigmentosa
Evidence codes: IEA electronic annotation

Associated genes (2):
- ttx-1 (Homeobox protein ttx-1): implicated via orthology, IEA based on CRX (Hsa)
- ceh-37 (Homeobox domain-containing protein;Homeobox protein ceh-37): implicated via orthology, IEA based on Crx (Mmu)
